Organism: Homo sapiens
Source: Alliance of Genome Resources disease annotations
Evidence codes: IAGP association of genotype and phenotype

Associated genes (1):
- SHH (sonic hedgehog signaling molecule): implicated, IAGP

Disease: solitary median maxillary central incisor
A tooth disease characterized by single deciduous and parmanent maxillary central incisor that may be isolated or occur with a range of other systemic anomalies that has material basis in heterozygous mutation in SHH on chromosome 7q36.3.
Identifier: DOID:0111380
Synonyms: fused incisors; single central maxillary incisor; single median maxillary central incisor; single upper central incisor; SMMCI; SMMCI syndrome
Parent terms: is a autosomal dominant disease; is a anodontia
